Set: Autosomal recessive retinitis pigmentosa
Species: Homo sapiens
Database: Enrichr library DisGeNET
Set type: genes associated with a disease
Resource: https://www.disgenet.org

Genes (50):
- ABCA4 (ATP binding cassette subfamily A member 4)
- ABCG2 (ATP binding cassette subfamily G member 2 (JR blood group))
- ABHD12 (abhydrolase domain containing 12, lysophospholipase)
- ADGRV1 (adhesion G protein-coupled receptor V1)
- ALDH7A1 (aldehyde dehydrogenase 7 family member A1)
- BBS1 (Bardet-Biedl syndrome 1)
- BBS2 (Bardet-Biedl syndrome 2)
- CERKL (CERK like autophagy regulator)
- CLRN1 (clarin 1)
- CNGA1 (cyclic nucleotide gated channel subunit alpha 1)
- CNGB1 (cyclic nucleotide gated channel subunit beta 1)
- CRB1 (crumbs cell polarity complex component 1)
- CRX (cone-rod homeobox)
- DHDDS (dehydrodolichyl diphosphate synthase subunit)
- EYS (EGF-like photoreceptor maintenance factor)
- FAM161A (FAM161 centrosomal protein A)
- LCA5 (lebercilin LCA5)
- LRAT (lecithin retinol acyltransferase)
- MAK (male germ cell associated kinase)
- MERTK (MER proto-oncogene, tyrosine kinase)
- MFRP (membrane frizzled-related protein)
- NEUROD1 (neuronal differentiation 1)
- NR2E3 (nuclear receptor subfamily 2 group E member 3)
- NRL (neural retina leucine zipper)
- PCARE (photoreceptor cilium actin regulator)
- PDE6B (phosphodiesterase 6B)
- PDE6C (phosphodiesterase 6C)
- POMGNT1 (protein O-linked mannose N-acetylglucosaminyltransferase 1 (beta 1,2-))
- PRPH (peripherin)
- RBP3 (retinol binding protein 3)
- RCVRN (recoverin)
- RHO (rhodopsin)
- RLBP1 (retinaldehyde binding protein 1)
- ROM1 (retinal outer segment membrane protein 1)
- RP1 (RP1 axonemal microtubule associated)
- RP29 (retinitis pigmentosa 29 (autosomal recessive))
- RPE65 (retinoid isomerohydrolase RPE65)
- RPGR (retinitis pigmentosa GTPase regulator)
- SAG (S-antigen visual arrestin)
- SAMD7 (sterile alpha motif domain containing 7)
- SLC7A14 (solute carrier family 7 member 14)
- TAAR5 (trace amine associated receptor 5)
- TUB (TUB bipartite transcription factor)
- TULP1 (TUB like protein 1)
- USH1C (USH1 protein network component harmonin)
- USH2A (usherin)
- WDR17 (WD repeat domain 17)
- WDR19 (WD repeat domain 19)
- ZNF408 (zinc finger protein 408)
- ZNF513 (zinc finger protein 513)
